Gene list: hsa-miR-4680-5p
Species: Homo sapiens
Database: Harmonizome dataset TargetScan Predicted Conserved microRNA Targets
Link: http://www.targetscan.org/cgi-bin/targetscan/vert_70/targetscan.cgi?mirg=hsa-miR-4680-5p
Set type: microRNA
Association: target gene-microRNA associations predicted using conserved miRNA seed sequences
Measurement: association by computational motif search

Genes (173):
MSL1, CPEB4, AXIN2, CWC25, NOG, SCUBE2, VPS33B, HEATR1, USP34, VAPA, ELP3, FYTTD1, CIMIP2A, RNASE7, ZDHHC15, NHLRC1, PTPRF, NFYB, ANGEL2, SLC25A21, IER5, DR1, ZNF417, PCBP3, DNAJC14,
KLF9, COL11A1, VTCN1, ZNF655, CSMD1, ZNF814, SALL1, TIAM1, SPRY4, TRIM59, CHRFAM7A, CCER1, TMEM167B, UBE2D3, ARHGEF26, EXT1, PRKAR1A, CRKL, SMARCC2, NOVA1, B4GALNT4, ZC3H12B, ENAH, DUXA, GIPC2,
ZNF664, ANKRD13A, ZNF207, ATP10A, RPS6KA1, PSTPIP2, BHMT2, SOS2, TLK1, GADL1, ZIC5, BCL2L13, DIXDC1, BACH1, ERLEC1, SMCR8, CCDC88A, ACKR3, OTUD6B, SH3GL2, ZNF532, TRIQK, PLEKHH1, PRICKLE2, HAUS6,
ZNF384, TCEANC2, CDC42SE2, CHRNA7, UBFD1, CREB5, PIP5K1A, ZNF768, TCF7L2, CRISPLD2, PACSIN1, TMEM233, OPRK1, GRK3, SP8, TFRC, SCARB2, PRKAB2, NR1D2, ATXN7, MEIS2, TSPAN3, DPY19L4, RHEB, TFAP2A,
MIER1, CD163, SELENOT, DMAC1, ICA1L, CPEB3, BCL11B, RNF185, PPP2R3A, MTHFD2, FOXA2, TET1, CMTM3, ARPP19, PCDH11Y, KCNN1, MFAP3L, ZZEF1, CD28, KLHL1, SDC3, WWC3, ETV6, UBR1, EPN2,
PRKACA, MTRNR2L1, NEFL, SAXO2, TBC1D12, OXSR1, EDAR, GRM4, RAB11FIP4, SPPL3, UBE2R2, GRM5, CDC42BPA, ZNRF3, MAP9, KDR, BACH2, NFIB, CIC, MLH3, DDHD1, SETBP1, SESTD1, MCF2L, SLC5A3,
POU2F3, SCN3B, WDR82, HNRNPUL1, HELZ, SLCO3A1, NEGR1, NFYA, LRRC15, KPNA1, MOB3B, LARP4, ABAT, SH3TC2, PAPPA, RAB27B, SIKE1, UBASH3B, TARDBP, POU2F2, TRPS1, PLXNA2, CLCN5
